Organism: Candida albicans SC5314
Source: Gene Ontology annotations
Aspect: cellular component
Evidence codes: IBA biological aspect of ancestor

Genes annotated directly (1):
- URA7 (CTP synthase): is active in, IBA

GO term: cytoophidium
A filamentous, membrane-less subcellular structure composed primarily of polymerized metabolic enzymes, most notably cytidine triphosphate synthase (CTPS). Cytoophidia are evolutionarily conserved structures found across archaea, bacteria, and eukaryotes.
Identifier: GO:0097268
Parent terms: is a supramolecular fiber
